Organism: Homo sapiens
Source: miEAA, NPInter precursor

microRNAs (5):
hsa-mir-26a-1, hsa-mir-448, hsa-mir-411, hsa-mir-181c, hsa-mir-181d

microRNA set: TFAM
